Disease: Mature Teratoma
Species: Homo sapiens
Database: DisGeNET, all sources
UMLS: C1368910
Class: Neoplastic Process

Score below 0.1, mostly text-mined (8):
TP53, AFP, BRAF, TNFRSF8, EGFR, KRAS, PTCH1, MIR99A
